Phenotype: Achalasia
Organism: Homo sapiens
Source: Human Phenotype Ontology gene annotations
A disorder of esophageal motility characterized by the inability of the lower esophageal sphincter to relax during swallowing and by inadequate or lacking peristalsis in the lower half of the body of the esophagus.
Identifier: HP:0002571
Synonyms: Achalasia of the esophagus; Achalasia of the oesophagus
Parent terms: is a Ineffective esophageal peristalsis

Genes with this phenotype in their diseases (18):
- NDC1 (NDC1 transmembrane nucleoporin): neurodevelopmental disorder with achalasia, polyneuropathy, and alacrima (OMIM:621328, 3/6)
- MEIS2 (Meis homeobox 2): cardiac malformation, cleft lip/palate, microcephaly, and digital anomalies (OMIM:600987, 1/1)
- GLA (galactosidase alpha): Fabry disease (ORPHA:324, occasional)
- ACTB (actin beta): Developmental malformations-deafness-dystonia syndrome (ORPHA:79107, very frequent); developmental malformations-deafness-dystonia syndrome (OMIM:607371, 2/2)
- IARS2 (isoleucyl-tRNA synthetase 2, mitochondrial): cataract-growth hormone deficiency-sensory neuropathy-sensorineural hearing loss-skeletal dysplasia syndrome (OMIM:616007, 1/3); Cataract-growth hormone deficiency-sensory neuropathy-sensorineural hearing loss-skeletal dysplasia syndrome (ORPHA:436174, very frequent)
- BUD13 (BUD13 spliceosome associated protein): achalasia-progeroid syndrome (OMIM:621123, 5/5)
- TRAPPC11 (trafficking protein particle complex subunit 11): autosomal recessive limb-girdle muscular dystrophy type R18 (OMIM:615356, occasional); Triple A syndrome (ORPHA:869, very frequent)
- COL4A6 (collagen type IV alpha 6 chain): X-linked Alport syndrome-diffuse leiomyomatosis (ORPHA:1018, frequent)
- SAMD9 (sterile alpha motif domain containing 9): MIRAGE syndrome (OMIM:617053, 2/11)
- STAT3 (signal transducer and activator of transcription 3): STAT3-related early-onset multisystem autoimmune disease (OMIM:615952, 1/13)
- COL4A5 (collagen type IV alpha 5 chain): X-linked Alport syndrome-diffuse leiomyomatosis (ORPHA:1018, frequent)
- IVNS1ABP (influenza virus NS1A binding protein): immunodeficiency 70 (OMIM:618969)
- FLVCR1 (FLVCR choline and heme transporter 1): posterior column ataxia-retinitis pigmentosa syndrome (OMIM:609033)
- AAAS (aladin WD repeat nucleoporin): Triple A syndrome (ORPHA:869, very frequent); triple-A syndrome (OMIM:231550, 17/17)
- GMPPA (GDP-mannose pyrophosphorylase A): alacrima, achalasia, and impaired intellectual development syndrome (OMIM:615510, 13/14); Triple A syndrome (ORPHA:869, very frequent)
- MRAP (melanocortin 2 receptor accessory protein): glucocorticoid deficiency 2 (OMIM:607398, 1/2)
- MYO1H (myosin IH): central hypoventilation syndrome, congenital, 2, and autonomic dysfunction (OMIM:619482, 3/3)
- GUCY1A1 (guanylate cyclase 1 soluble subunit alpha 1): Moyamoya disease with early-onset achalasia (OMIM:615750, 9/9)
